Transcription factor: ZNF625 (zinc finger protein 625)
Species: Homo sapiens
Database: ChEA3 tissue library, liver
Content: genes co-expressed with the factor in samples of this tissue

Co-expressed genes (300):
ZNF286A, TSGA10, ZFP30, CEP170P1, ZNF737, ZNF792, ZNF229, ZNF711, CTC-359D24.3, ZNF43, ZNF551, SMARCAD1, SCAF8, ZNF730, UTRN, MTRNR2L13, TET1, PLEKHA8, ZNF518B, ZBTB34, SLC7A11, ZNF772, IGF2BP1, ZNF14, ZNF678,
FOCAD, MAML3, ZNF724, ENPP7P12, ZNF93, DCP2, ZFP82, FER, ZSCAN12, ZNF714, ZNF626, BLTP1, LIN28B, GJA1P1, SMARCA5, ZNF84, ZNF555, ZNF708, KIDINS220, G3BP2, FRAS1, WDFY1, SETP12, IGF2BP3, POMK,
ZNF85, RPGRIP1L, MATR3, FAR2, EEF1A1P5, ZNF235, BNIP3P27, ZNF594, NEDD1, LNPEP, SNX6P1, SLC39A10, MBD5, RIF1, RSPH6A, ZNF418, CHD9, RPS4XP17, EEF1A1P16, TAS2R31, MIB1, ZKSCAN2, KDM5B, NSD1, ZNF776,
ZNF543, ANKRD36, PRPF40A, ZNF260, C18orf54, ZNF354C, TLK2, RABGAP1, RPS4XP21, DDX6, RP11-144C15.2, ZNF813, MAP3K4, R3HDM1, PRDM5, ZIK1, PWWP2A, COPG2, ZNF134, ANKRD17, AC108039.1, DCAF16, ZNF845, SOX11, ZNF738,
PIKFYVE, RP11-614F17.1, AF131215.1, ZZZ3, EPC2, ZNF607, KDM3B, ZMYM4, SF3B1, ZNF549, EPHA4, CTBP2P7, WDFY3, ANKRD50, ZNF28, LRBA, CSDE1, TTC21B, GLG1, SUSD1, NRAS, ZFP28, HACE1, DYNC2H1, MTF2,
SPCS2P3, RANBP2, ZNF660, SENP6, CDC14A, CTC-471F3.5, ALMS1, RP11-255H23.2, FTH1P2, EXOC4, CEP290, SP3, ERCC6L2, FREM2, AC003006.7, SANBR, INTS2, BAZ2B, GTF3C1, REST, USP37, CCDC136, RP11-674I16.1, ZNF227, ATAD2B,
CDK6, RC3H2, ZNF426, CCDC88A, BARD1, BRIP1, FTH1P5, USP34, FAT3, VPS13A, RFX3, TRIP12, ZNF419, MAP4K4, RP11-520B13.8, KRABD5, BIN2P1, XKR6, ZNF624, NRIP1, ZNF225, CPAP, MEX3C, ZNF627, DCTN5,
ERC2, CCNJ, AC005042.2, MTRNR2L7, DPY19L3, RP11-3L10.3, ZNF431, SCML2, ZNF829, BIRC6, AC007041.2, BDP1, AC019097.7, ACTR8, ACVR2B, CCDC15, NBEA, CNOT1, VPS8, PDE4D, RP11-501C14.7, ZNF701, PPP1R12A, PCDH7, ZNF234,
ZNF629, COX5BP3, ZNF71, BRWD3, AP3B1, BRD7, AC092573.2, UBN2, PTK2, CHST10, MED13L, RP11-382A20.3, ZNF154, TTC3, USP25, ZNF805, RBM12B, KLHL11, USP22, H2BP1, ZNF677, ROCK2, ATF7IP, RP4-595K12.2, ARFGEF1,
SOS1, SEPTIN2, FAM217A, DNAJC10, PIK3C3, TOP2B, PCNX4, ELAPOR2, PTPN13, CLHC1, ADAM22, ZNF608, RP11-47I22.4, LATS1, ANKRD18CP, KCTD9P5, TAS2R13, SLF2, FAR1, ZSCAN29, ZNF507, NFAT5, ABRAXAS1, ZNF233, DHX57,
NAALAD2, CEP135, LCOR, VDAC1P13, ZNF559-ZNF177, SRBD1, VPS54, MAP3K1, TAS2R39, ZNF146, SEMA3D, PARD3B, NSD3, ARID2, KLHL18, ZNF417, RPL4P4, RP11-538P18.1, STXBP5, RP11-214N15.5, AFG2A, HSDL1, BBS12, SENP5, USP51,
AC013410.1, ZNF317, ZFR, ZKSCAN5, ZNF699, RNF103-CHMP3, SMAD2, NUP133, PSPC1, OR5AW1P, WASF1, TPM3P7, CBX5, G2E3, DDHD2, CEP97, HYCC1, RNF38, CTC-559E9.9, RP11-697N18.1, RPL23AP29, NIN, RP11-126D17.1, ZNF510, USP33
